Organism: Xenopus tropicalis
Source: Alliance of Genome Resources disease annotations
Evidence codes: IEA electronic annotation

Associated genes (2):
- rnf220 (ring finger protein 220, gene 1): implicated via orthology, IEA based on RNF220 (Hsa), Rnf220 (Dme)
- XB22041735 (provisional ortholog of ring finger protein 220): implicated via orthology, IEA based on RNF220 (Hsa)

Disease: hypomyelinating leukodystrophy 23
A hypomyelinating leukodystrophy characterized by ataxia, deafness, liver dysfunction, and dilated cardiomyopathy that has material basis in homozygous mutation in the RNF220 gene on chromosome 1p34. This disease results in death in the first or second decade of life.
Identifier: DOID:0070397
Synonyms: HLD23; Hypomyelinating Leukodystrophy 23 with Ataxia, Deafness, Liver Dysfunction, and Dilated Cardiomyopathy
Parent terms: is a autosomal recessive disease; is a hypomyelinating leukodystrophy
